# HOXA13 (homeobox A13)

Organism: Homo sapiens
Source: ChEA3 tissue library, lymphatic
Content: genes co-expressed with the factor in samples of this tissue

Co-expressed genes (299):
GPR15LG UPK1B SLC39A2 PRLR FREM2 CTC-339O9.2 RP11-601H16.1 CTD-2269E23.3 KRT20 HAVCR1 ACE2 S100G CYCSP6 DHRS2 AL022344.2 FZD5 PTPRR RP11-84C10.1 FAHD2P1 GUCA2A CRH AP000705.6 CYP2J2 RP11-138C24.2 TOX3
SOX14 CST6 ELF5 TDRD1 PLA2G2F AC008132.14 RP11-42L13.3 MAGEA5P PCDH10 SACK1B ADGRF4 CHIAP3 MBNL3 PSORS1C2 ASIC5 HYAL6P RP3-377O6.2 HMGCS2 FERMT1 AC091492.2 ZNF486 VGLL1 SP6 RP11-643A5.1 RP11-100E13.3
ZNF619P1 RP11-959I15.1 CYP4Z2P MYCL RP11-557C9.1 PSCA RP11-536C10.26 NEBL ATG3P1 SCNN1G IGFBP3 TRIM33 BMP3 CHCHD3P2 AMOT NIPA2P2 DLGAP1 ANGPT4 VSIG2 GRHL1 RP11-30B1.1 PADI3 ACOX1 RP11-42L13.2 CTC-559E9.13
CTD-2299E8.1 RP11-143H17.1 RPL7L1P2 CEACAMP5 NIPAL1 GRHL3 NBPF22P ACER2 RP11-184J23.2 DENND4C C7orf33 RP4-591B8.3 RP11-56H7.2 GFPT1 PPARG FAM8A4P CTD-2138O14.1 SKP2 CFAP47 NOP56P2 NF1P11 UPK3A RP11-472F14.4 NPPB RP11-288C17.3
NFYAP1 NECTIN4 BNIP3P24 TMEM229A SLC38A4 ADAM10 SOWAHB PTPRM PKHD1 RP11-288C17.1 PLEKHG6 MAGEA8 SPINT1 RP5-862P8.2 AC024067.1 RP11-98E6.1 SLC11A2 CTD-2542C24.14 SLC7A15P TRHDE NF1P4 ISM2 FXYD3 SLC30A2 CERS3
FMO9P CD24 NET1 SEPTIN8 HCAR1 FSCB RP13-157F18.2 RP11-108N13.1 RP11-1217F2.22 DPRX KCNK5 SLC52A3 CIMAP3 LRRC19 ATP12A CDCA4P4 CTB-167G5.6 ELF3 OR7E4P CDH1 MTND1P21 EVPL OLR1 IGSF3 TMEM45B
RP5-1173P7.1 RPL31P20 CCNYL2 HSPD1P6 SYTL5 PGCKA1 GLDC BNIP3P16 SPAM1 ERBB3 PKD1L1 R3HDM2P1 PPM1H RP11-407N17.3 AMMECR1LP1 RP11-611O2.6 DNMT3B RPS20P23 TOMM34 QSER1 PITX2 MAN1A2 FLRT3 MRPL57P1 MORF4L1P7
HSD3B1 RP11-614F17.1 CD46 TFRC GATM SYT16 RPL7P29 ZNF91 PLS1 ITGB6 NPY4R2 ZNF732 LSP1P3 NHERF4 NHLH2 AC000041.8 SOWAHC EDA2R ATP7B CGN CTD-2533G20.1 GPR78 MIA2 AXDND1 GABRE
SLC23A2 DNAJC3 AC104451.2 FAT1 HMGB1P16 MKRN5P PPP1R3C AC009310.1 NECTIN1 HSPE1P11 AP001425.14 AC005229.5 SMARCA1 C1QTNF3 ACKR2 UGGT2 BICDL2 PTPN20CP TASOR2 FAM3B PRSS22 GAREM1 CHIA MDM2 MED15P1
UPK3B PEX13 KRT80 OR7E62P CTD-2046J7.1 GPLD1 RP11-384L8.2 RP11-777B9.5 SUMO2P2 LRATD1 GPAM F11R UNC13C MDFI RPL5P16 PTPN21 CPAMD8 LIPG PM20D1 ARF1P3 BSNDP1 ENTPD5 SLC5A3 TMEM97 GUSBP12
FGFR3 NDUFS5P4 DSCR4 RP11-174N3.4 MIX23P3 KB-1073A2.1 MTND4P4 ARID3A EPCAM VGLL3 RP4-789D17.4 CLDN4 NDUFS5P1 ANO6 THBS2 RP11-575G13.2 VEGFA BRINP2 NF1 TNNC1 TBX3 FNDC3B PPP6R3 REN FYTTD1P1
STS CDS1 BAMBI UQCRHP2 SKIL RP11-399K21.5 HDAC1P1 ST13P14 NUDT19P5 POF1B NIPAL4 HAPLN1 SPTSSB AP000705.8 KRT24 MNS1 MRGPRX1 TUFT1 LAMA1 ARSDP1 IL20RA RALBP1 MTCO3P35 SPINK1
